Organism: Homo sapiens
Source: miEAA, NPInter mature

microRNAs (2):
hsa-miR-361-3p, hsa-miR-615-3p

microRNA set: circRNA100146
